microRNA set: long-chain fatty acid transport
Species: Homo sapiens
Database: miEAA, miRPathDB GO Biological process mature

microRNAs (6):
- hsa-miR-126-3p
- hsa-miR-138-5p
- hsa-miR-184
- hsa-miR-422a
- hsa-miR-451a
- hsa-miR-494-3p
